Wieacker-Wolff syndrome
Danio rerio, Alliance of Genome Resources disease annotations

A syndromic X-linked intellectual disability characterized by severe intellectual deficit, microcephaly, exotropia, distal muscle wasting and low digital arches that has material basis in variation in chromosomal region Xq13-q22.

Identifier: DOID:0060815
Synonyms: contractures of feet, muscle atrophy, and oculomotor apraxia; MCS; Miles-Carpenter syndrome; Miles-Carpenter X-linked mental retardation syndrome; MRXS4; oculomotor apraxia, with congenital contractures and muscle atrophy
Parent terms: is a apraxia; is a syndromic X-linked intellectual disability; is a X-linked recessive disease; is a syndrome; is a ophthalmoplegia; is a muscular atrophy; is a Contracture
Evidence codes: IEA electronic annotation

Associated genes (1):
- zc4h2 (zinc finger, C4H2 domain containing): implicated via orthology, IEA based on ZC4H2 (Hsa)
